oxyphilic adenoma
Caenorhabditis elegans, Alliance of Genome Resources disease annotations

A usually benign glandular tumor composed of oxyphil cells, large cells with small irregular nuclei and dense acidophilic granules due to the presence of abundant MITOCHONDRIA. Oxyphil cells, also known as oncocytes, are found in oncocytomas of the kidney, salivary glands, and endocrine glands. In the thyroid gland, oxyphil cells are known as Hurthle cells and Askanazy cells.

Identifier: DOID:5389
Synonyms: follicular adenoma, oxyphilic cell; Huerthle cell tumor; Hurthle Cell Tumor; oncocytoma
Parent terms: is a endocrine organ benign neoplasm; is a adenoma
Evidence codes: IEA electronic annotation

Associated genes (1):
- F59F5.3 (Protein kinase domain-containing protein): marker via orthology, IEA based on KIT (Hsa)
